# regulation of transcription by RNA polymerase II

Organism: Dictyostelium discoideum
Source: Gene Ontology annotations
Aspect: biological process
Evidence codes: IBA biological aspect of ancestor; IEA electronic annotation; IMP mutant phenotype; ISS sequence or structural similarity

Any process that modulates the frequency, rate or extent of transcription mediated by RNA polymerase II.

Genes annotated directly (8):
- rvb2 (AAA ATPase domain-containing protein): acts upstream of or within, ISS | involved in, IBA
- elp4 (RNA polymerase II elongator complex subunit): acts upstream of or within, ISS | involved in, ISS
- gbfA (G-box binding factor): acts upstream of or within, IMP PMID:8125261
- rmp (RNA polymerase II subunit 5-mediating protein): acts upstream of or within, ISS | involved in, ISS
- rvb1 (AAA ATPase domain-containing protein): acts upstream of or within, ISS | involved in, IBA
- med31 (hypothetical protein): acts upstream of or within, ISS PMID:18515835 | involved in, IBA
- med21 (hypothetical protein): involved in, IBA; ISS PMID:18515835
- srfA (MADS-box transcription factor): involved in, IMP PMID:14665466; IMP PMID:9729488; ISS PMID:9729488

Genes annotated directly: involved in, IEA (40):
amiB cdk1 cdk7 cdk8 cycC cycH cycK cycL DDB_G0267532 DDB_G0268866 DDB_G0270410 DDB_G0270590 DDB_G0270760 DDB_G0271690 DDB_G0272871 DDB_G0274877 DDB_G0275113 DDB_G0275667 DDB_G0279661 DDB_G0279863 DDB_G0283945 DDB_G0284441 DDB_G0285059 DDB_G0288707 DDB_G0291348
DDB_G0291904 med1 med10 med11 med12 med18 med22 med7 med9 mybB mybC mybN rblA spt5 warA

Genes annotated directly: involved in, IBA (77):
arpD bzpC bzpJ bzpL DDB_G0268506 DDB_G0269842 DDB_G0270046 DDB_G0271798 DDB_G0271948 DDB_G0271982 DDB_G0272532 DDB_G0274165 DDB_G0275823 DDB_G0275875 DDB_G0277043 DDB_G0277611 DDB_G0277749 DDB_G0279243 DDB_G0279321 DDB_G0279373 DDB_G0279767 DDB_G0280079 DDB_G0280777 DDB_G0281165 DDB_G0282409
DDB_G0282425 DDB_G0282849 DDB_G0283075 DDB_G0283201 DDB_G0283859 DDB_G0284641 DDB_G0285837 DDB_G0286523 DDB_G0287951 DDB_G0288277 DDB_G0289413 DDB_G0289573 DDB_G0290073 DDB_G0290947 DDB_G0291159 DDB_G0291342 DDB_G0292000 DDB_G0292990 DDB_G0293846 dstA dstB dstC dstD gtaC gtaF
gtaG gtaH gtaI gtaJ gtaK hbx10 hbx11 hbx2 hbx3 hbx4 hbx6 hbx8 hbx9 lin9 med23 med27 mybP nfyA nfyB nfyC-1 nfyC-2 snf12-1 snf12-2 stkA tfdp2
TFIIIA wdr5

Genes annotated directly: acts upstream of or within, ISS (12):
DDB_G0269778, DDB_G0270054, DDB_G0271052, DDB_G0275289, DDB_G0275335, DG1040, elp1, elp2, elp3, hira, med26, spt4

Genes annotated directly: involved in, IEA; IBA (8):
- E2F (transcription factor E2F/dimerisation partner family protein)
- med6 (hypothetical protein)
- med17 (hypothetical protein)
- med20 (hypothetical protein)
- DDB_G0275333 (ARID/BRIGHT DNA binding domain-containing protein)
- med14 (hypothetical protein)
- med4 (hypothetical protein)
- DDB_G0287727 (hypothetical protein)

Further genes annotated to more specific terms (72):
cdc73, cdk9-1, cdk9-2, cinD-1, cinD-2, DDB_G0267556, DDB_G0267732, DDB_G0267968, DDB_G0268102, DDB_G0268502, DDB_G0269810, DDB_G0269936, DDB_G0272534, DDB_G0275433, DDB_G0276125, DDB_G0276677, DDB_G0277197, DDB_G0277341, DDB_G0277543, DDB_G0277687, DDB_G0278209, DDB_G0278487, DDB_G0279979, DDB_G0280119, DDB_G0280261,
DDB_G0281045, DDB_G0281251, DDB_G0282187, DDB_G0282385, DDB_G0283357, DDB_G0283749, DDB_G0283793, DDB_G0283797, DDB_G0284289, DDB_G0285031, DDB_G0285205, DDB_G0285389, DDB_G0286539, DDB_G0286805, DDB_G0288087, DDB_G0288747, DDB_G0289861, DDB_G0290989, DDB_G0291432, DDB_G0293544, DDB_G0293562, DDB_G0293590, dr1, gcn5, gtaQ,
gtaT, gtaX, gtf2f1, isw, med16, med19, med24, med25, mip1-1, mip1-2, mybA, mybAA, mybD, mybF, mybQ, mybS, psmC6, srfB, srfC, srfD, tcf25, tupA

Identifier: GO:0006357
Synonyms: regulation of transcription from Pol II promoter; regulation of transcription from RNA polymerase II promoter
Parent terms: is a regulation of DNA-templated transcription
Regulates: regulates transcription by RNA polymerase II
Child terms with annotated genes: negative regulation of transcription by RNA polymerase II (26); positive regulation of transcription by RNA polymerase II (67); regulation of transcription initiation by RNA polymerase II (7)
